Organism: Homo sapiens
Source: Harmonizome dataset TargetScan Predicted Nonconserved microRNA Targets
Set type: microRNA
Association: target gene-microRNA associations predicted using nonconserved miRNA seed sequences
Measurement: association by computational motif search

Genes (461):
SYNPO2, PCDH18, JRKL, SOCS4, OXNAD1, SLCO3A1, KRTAP4-3, DERA, PDCL, SGO2, FECH, CX3CR1, SFXN2, ERBIN, SNRPD3, ESYT2, RNF170, PHIP, BCCIP, MYH2, B3GAT3, ZCCHC10, RNLS, BATF3, RNF207,
CCDC86, DSTN, NEUROG1, LOC200726, NUP93, ABCF1, ALDH8A1, DIO1, LAPTM5, ZNF510, CCN4, KNG1, COLQ, SULT1A4, DCANP1, PDZD9, TNR, ARHGAP31, SULT1A3, ANKRD34A, MED18, PIGZ, PDZK1IP1, AMDHD1, ZNF417,
ORC1, MRPL35, FCAR, PNPLA2, CSNK1A1, ZNF229, MTMR7, DDX52, STK32A, SLC47A1, IL23R, CD3G, ZNF587, RNASEH1, MED13L, ACSF2, FGFR4, ZNF93, H2AX, EXOSC6, DENND4C, TSHZ3, ASPRV1, TPM1, MACF1,
RMP64, QTMAN, PLPBP, HS6ST3, ITGA3, ZNF705A, EXPH5, TMEM25, AKAP12, TAF11, STRN3, RNF150, ADRB3, SLC16A10, TLX1, SCNN1G, CDCA7, MAP7D2, CLDN2, DRC8, THUMPD3, MPPED2, SPATA46, MTFMT, RECQL5,
MRPL44, TRPM5, GOLM1, TAPBP, MNMIP1, SUMO3, RBM8A, ZNF577, DZIP1, COX16, COX18, DTNB, FAM184B, EXOG, ERLEC1, ATP1A2, PLAUR, SCARA3, FAM218A, BKGD, FAM170B, ZNF488, SYNJ2BP-COX16, PCDHB13, ARSG,
LRRC3, CYP1A2, TIMM44, PLCD3, EBP, DNAJC14, PAQR9, TMED9, LMX1B, KDM8, UNKL, TMEM185B, NPR1, IP6K2, TANGO2, ADCYAP1, ZNF766, CHD7, CYP3A4, POLR2J3, UNG, UPK3BL1, IL13, HUNK, TMEM38A,
GART, DAGLA, CLCNKB, WDR35, ARHGEF15, HR, CALHM1, SIT1, ZC3HAV1, VXN, INHBE, CHST6, SLC16A4, SIGLEC5, NXNL2, PTGR2, TEDDM1, CCDC3, SULT1E1, WIPF3, STBD1, MAB21L3, DPM2, MYO1E, CXADR,
ZNF480, ABTB2, FANCD2, PPIE, ERCC4, LRRC25, GAK, SPR, CFAP74, DCLRE1C, TREML2, KIRREL3, ZNF343, ADAMTS5, CDC42SE2, CLSTN2, AOPEP, FAM163B, GRINA, TCTN3, TSPAN5, CCR1, RHBDF2, TRIM37, MGP,
ENTPD6, LAMTOR4, ZNF786, TBC1D2B, ZNF441, INPP5B, GNB4, HEMK2, KRTAP20-3, BOC, UBL4B, BCL11B, TMEM8B, UNC13D, C22orf46P, LRRC27, FBH1, CCDC69, NOM1, PEAR1, KRABD5, EVL, NOL6, PALM3, COPS8,
MROH6, NIT1, C8orf48, CLIC2, TTLL10, SRP68, NGEF, MOB2, ARHGEF39, CCR2, SCN1B, CCDC120, SLX4, MEP1A, PSMA1, RPF1, SLC11A2, GHITM, CTDSP2, NLRC3, FAM20B, KL, POLM, LMF1, ULBP1,
NUDC, ABCF2, ARSA, INMT, ABRAXAS1, SUZ12, NPM2, ADCY1, IMPA1, PTK2B, ADCY2, SELENON, IGSF9, PGP, KLHL18, LIN54, TBC1D17, CD53, ACBD3, PEX26, SHISA2, NR2E3, SNX15, TIGD5, NCAM1,
LPAR2, TERF1, NKPD1, ARNT2, SLC39A13, VNN1, THBS3, RASD2, P2RY11, LAD1, PLEKHM2, GATAD1, TAFA5, KCNJ9, PLOD1, CFAP73, CCND2, OPN1MW, MAPK10, BTN1A1, PFAS, EPGN, FHIP2B, POLR2J2, EMX2,
GCNT4, GSPT1, PPAN-P2RY11, FLT4, TNFRSF11B, TCF7, PIGX, LUC7L3, GIPC1, DHCR24, KIF1A, FANCE, LAMP3, ECE1, ATP10B, SUGP2, SYS1, ST20-MTHFS, PTGDR2, SLC6A9, EGF, DYRK1A, GDF5, COLGALT1, KCNE1,
RAB30, SLC37A1, RAB21, ALDH5A1, HOGA1, COX15, ACSL6, PLEKHF1, ALKBH1, RAD51B, GPR39, TTPA, MTHFS, FASLG, STIMATE, LTA, PDCD1, ARHGAP45, ITGAX, SYNPO2L, SERAC1, FOXRED1, AP1G1, FUT1, DGCR2,
KRABD4, WFDC13, RAPGEF1, HSPE1-MOB4, LHPP, GLIS3, KIAA1549, IRAG1, MUC6, GOLGA1, ZNF667, ODR4, BPGM, ZYG11A, DDX54, CCSER1, FASN, PXYLP1, MOB4, RTL4, LBP, BTN3A2, SKIDA1, IGSF21, SPATA13,
TATDN3, TDP2, LMF2, TGIF2, MTUS2, GABRB3, LDB3, LRRC20, UNC45B, TMEM43, MTCH2, ZNF816-ZNF321P, ISY1-RAB43, PRELID2, MAK16, NCOA5, RAB43, LZTS1, MED29, CPT1A, TRAF2, ADAMTSL1, HSPB6, RAB18, CMKLR1,
TTC9, NDRG4, LOC391003, SLC16A3, SEC62, TRIM44, UCN2, SEC14L5, ECHDC2, XKR5, POP1, CFAP418, PPM1K, C3orf62, MYO1F, PACSIN2, PRAMEF2, HTR5A, PRAMEF19, GNE, ATP5PB, FBXL17, FAM3A, HDAC11, MOSMO,
MEF2A, KDM1B, AEN, GIMAP4, FEM1A, FXN, NFATC1, CRCP, PREX2, CHSY1, RSBN1, RD3, DCAKD, SCUBE3, ZNF689, CHD5, GSK3B, FCRL1, WBP1L, PLIN4, IFNA21, PRAMEF1, PLEKHG2, TULP3, SLC9A1,
CD226, TEC, VPS26C, FUBP3, ABCA6, NUDT10, PDRG1, PAQR4, MAP7D3, LIMD1, GALNT10

Gene list: hsa-miR-550a
Link: http://www.targetscan.org/cgi-bin/targetscan/vert_70/targetscan.cgi?mirg=hsa-miR-550a
